CAV1 (Homo sapiens): relations recorded in curated interaction databases

CAV1 interacts with ABCB1 (IntAct/BioGRID/HPRD) [PMID 10682831, 15498565]; ABCC1 (BioGRID) [PMID 14627714, 34079125]; ABCC5 (BioGRID) [PMID 34079125]; ABL1 (IntAct/DIP/HPRD) [PMID 16151024, 20808760]; ABL2 (IntAct/DIP) [PMID 20808760]; ACBD3 (BioGRID) [PMID 34079125]; ACIN1 (BioGRID) [PMID 22939629]; ACOT7 (IntAct/BioGRID) [PMID 31980649]; ACTB (IntAct/DIP/BioGRID) [PMID 17502619, 28734243]; ADCY3 (BioGRID) [PMID 34079125]; ADCY5 (BioGRID) [PMID 21228062]; ADCY6 (BioGRID) [PMID 21228062]; ADCY9 (BioGRID) [PMID 34079125]; ADD1 (BioGRID) [PMID 34079125]; ADD2 (BioGRID) [PMID 34079125]; ADD3 (BioGRID) [PMID 34079125]; ADGRL2 (BioGRID) [PMID 34079125]; AFDN (BioGRID) [PMID 34079125]; AGTR1 (IntAct/BioGRID) [PMID 26186194, 28514442, 33961781]; AHCYL1 (BioGRID) [PMID 34079125]; AHCYL2 (BioGRID) [PMID 34079125]; AHNAK2 (BioGRID) [PMID 34079125]; AK4 (BioGRID) [PMID 33961781]; AKAP1 (HPRD) [PMID 11546661]; AKAP12 (BioGRID) [PMID 34079125].
CAV1 interacts with AKAP5 (BioGRID) [PMID 34079125]; AKR1A1 (IntAct/BioGRID) [PMID 31980649]; ALDH1A3 (IntAct/BioGRID) [PMID 31980649]; ANK3 (BioGRID) [PMID 34079125]; ANKFY1 (BioGRID) [PMID 34079125]; ANKRD13A (BioGRID) [PMID 26797118]; ANKRD26 (BioGRID) [PMID 34079125]; ANLN (BioGRID) [PMID 31586073]; ANTXR1 (BioGRID) [PMID 34079125]; ANXA3 (IntAct/BioGRID) [PMID 31980649]; ANXA6 (IntAct/BioGRID) [PMID 31980649]; APBB1 (BioGRID) [PMID 34079125]; APBB2 (BioGRID) [PMID 34079125]; APC (BioGRID) [PMID 34079125]; APP (IntAct/BioGRID/HPRD) [PMID 9553108, 32814053]; APRT (BioGRID) [PMID 34079125]; AQP3 (BioGRID) [PMID 14675200]; AR (BIND/DIP/BioGRID/HPRD) [PMID 11278309, 14645548]; ARCN1 (BioGRID) [PMID 34079125]; ARF6 (BioGRID) [PMID 34079125]; ARFGAP2 (BioGRID) [PMID 34079125]; ARFGAP3 (BioGRID) [PMID 34079125]; ARHGAP1 (BioGRID) [PMID 34079125]; ARHGAP21 (BioGRID) [PMID 34079125]; ARHGAP32 (BioGRID) [PMID 34079125].
CAV1 interacts with ARHGAP39 (BioGRID) [PMID 34079125]; ARIH1 (BioGRID) [PMID 27565346]; ARL13B (BioGRID) [PMID 34079125]; ARRB2 (BioGRID) [PMID 32962859]; ARVCF (BioGRID) [PMID 34079125]; ATF2 (BIND) [PMID 15546613]; ATG12 (BioGRID) [PMID 24727585]; ATG16L1 (BioGRID) [PMID 37689310]; ATG5 (BioGRID) [PMID 24727585]; ATIC (IntAct/BioGRID) [PMID 31980649]; ATP1A1 (BioGRID) [PMID 34079125]; ATP2B1 (BioGRID) [PMID 34079125]; ATP2B4 (BioGRID) [PMID 34079125]; ATP4A (BioGRID) [PMID 17255364]; ATP6V0A2 (BioGRID) [PMID 33961781]; AXIN1 (BioGRID) [PMID 16890161]; B3GAT1 (BioGRID) [PMID 34079125]; BAG2 (IntAct/BioGRID) [PMID 31980649]; BASP1 (BioGRID) [PMID 34079125]; BCAP31 (BioGRID) [PMID 31588230]; BET1L (BioGRID) [PMID 34079125]; BID (IntAct/BioGRID) [PMID 21382479]; BMI1 (IntAct) [PMID 34316702]; BMPR1A (BioGRID) [PMID 15657086]; BMPR2 (BioGRID) [PMID 15657086].
CAV1 interacts with BMX (BioGRID/HPRD) [PMID 11751885]; BRAF (BioGRID) [PMID 34079125]; BRD4 (BioGRID) [PMID 32416067]; BSDC1 (BioGRID) [PMID 34079125]; BSG (BioGRID/HPRD) [PMID 15201341, 34079125]; BST1 (HPRD) [PMID 11866528]; BTK (BioGRID/HPRD) [PMID 11751885]; C11orf52 (BioGRID) [PMID 34079125]; C1orf198 (BioGRID) [PMID 34079125]; C2CD4C (BioGRID) [PMID 34079125]; CACHD1 (BioGRID) [PMID 34079125]; CALCOCO2 (BioGRID) [PMID 33545068]; CANT1 (BioGRID) [PMID 34079125]; CAPN1 (IntAct/BioGRID) [PMID 31980649]; CAPN2 (IntAct/BioGRID) [PMID 31980649]; CASK (BioGRID) [PMID 34079125]; CASKIN2 (BioGRID) [PMID 34079125]; CAV2 (IntAct/DIP/BioGRID/HPRD) [PMID 9361015, 10212252, 12414992, 18081315, 24013648, 31980649 and 1 more]; CAV3 (IntAct/BioGRID) [PMID 28514442, 33961781]; CAVIN1 (IntAct/DIP/BioGRID) [PMID 19726876, 22939629, 24013648, 34079125]; CAVIN2 (IntAct/DIP) [PMID 19262564, 24013648]; CAVIN3 (IntAct/DIP) [PMID 19262564, 24013648]; CBARP (BioGRID) [PMID 34079125]; CC2D1A (BioGRID) [PMID 33961781, 34079125]; CCDC8 (BioGRID) [PMID 34079125].
CAV1 interacts with CCDC88A (BioGRID) [PMID 34079125]; CD40 (HPRD) [PMID 14665433]; CD44 (BioGRID) [PMID 21701559]; CD59 (IntAct) [PMID 20427317]; CD99 (BioGRID) [PMID 34079125]; CDC42 (BioGRID) [PMID 31871319]; CDC42BPA (BioGRID) [PMID 34079125]; CDC42EP1 (BioGRID) [PMID 34079125]; CDC42EP4 (BioGRID) [PMID 34079125]; CDCA3 (BioGRID) [PMID 34079125]; CDH1 (BIND) [PMID 14706341, 19641024]; CDK9 (BioGRID) [PMID 26209609]; CEMIP2 (BioGRID) [PMID 34079125]; CEP55 (BioGRID) [PMID 34079125]; CFTR (IntAct/BioGRID) [PMID 26618866, 31324722]; CHMP4B (BioGRID) [PMID 31586073]; CHMP7 (BioGRID) [PMID 34079125]; CHRM3 (IntAct/BioGRID) [PMID 28514442, 33961781]; CHRM5 (BioGRID) [PMID 33961781]; CLCN7 (BioGRID) [PMID 34079125]; CLTC (IntAct/BioGRID) [PMID 26496610]; CMPK1 (IntAct/BioGRID) [PMID 31980649]; CNNM2 (BioGRID) [PMID 34079125]; CNNM3 (BioGRID) [PMID 34079125]; CNP (BioGRID) [PMID 34079125].
CAV1 interacts with COBL (BioGRID) [PMID 34079125]; COBLL1 (BioGRID) [PMID 34079125]; COG3 (BioGRID) [PMID 34079125]; COG4 (BioGRID) [PMID 34079125]; COX6B1 (BioGRID) [PMID 33961781]; CPD (BioGRID) [PMID 34079125]; CPNE8 (BioGRID) [PMID 34079125]; CSK (IntAct/BioGRID/HPRD) [PMID 11805080, 16678999, 24632723]; CSNK1D (IntAct) [PMID 32814053]; CSNK1G3 (BioGRID) [PMID 34079125]; CSNK2A1 (HPRD) [PMID 8058322]; CSNK2A2 (HPRD) [PMID 8058322]; CTBP1 (IntAct) [PMID 31041561]; CTNNA1 (BioGRID) [PMID 34079125]; CTNNAL1 (BioGRID) [PMID 34079125]; CTNNB1 (IntAct/BioGRID) [PMID 18356165, 19244345]; CTNND1 (BioGRID) [PMID 34079125]; CUEDC2 (BioGRID) [PMID 33961781]; CUL3 (BioGRID) [PMID 28499918]; CUX1 (BioGRID) [PMID 34079125]; CXADR (BioGRID) [PMID 34079125]; CXCR4 (BioGRID) [PMID 22275353]; CYB5R3 (BioGRID) [PMID 33961781]; CYCS (IntAct/BioGRID) [PMID 31980649]; DAG1 (BioGRID) [PMID 11724572, 34079125].
CAV1 interacts with DBN1 (IntAct/BioGRID) [PMID 26496610]; DENND4A (BioGRID) [PMID 34079125]; DENND4C (BioGRID) [PMID 34079125]; DEPDC1B (BioGRID) [PMID 34079125]; DERL1 (BioGRID) [PMID 24089527]; DIAPH3 (BioGRID) [PMID 34079125]; DIRAS3 (BioGRID) [PMID 34079125]; DLC1 (BioGRID) [PMID 16951145, 22693251]; DLG1 (BioGRID) [PMID 34079125]; DLG5 (BioGRID) [PMID 34079125]; DMBT1 (IntAct) [PMID 17353931]; DNAJB1 (IntAct/BioGRID) [PMID 31980649]; DNAJC5 (BioGRID) [PMID 33957083]; DNAJC5B (BioGRID) [PMID 33957083]; DNM1 (HPRD) [PMID 11956154]; DRD2 (BioGRID) [PMID 32962859]; DSC2 (BioGRID) [PMID 34079125]; DSC3 (BioGRID) [PMID 34079125]; DSG2 (BioGRID) [PMID 34079125]; DST (BioGRID) [PMID 34079125]; DTNA (BioGRID) [PMID 34079125]; DYNLL1 (IntAct/BioGRID) [PMID 26496610]; DZIP1 (BioGRID) [PMID 34079125]; E2F1 (BIND) [PMID 11799067]; E2F4 (BIND/BioGRID) [PMID 11799067, 15525513, 15782160, 35253629].
CAV1 interacts with EBAG9 (BioGRID) [PMID 34079125]; ECE1 (BioGRID) [PMID 34079125]; ECT2 (BioGRID) [PMID 31586073]; EDNRB (BioGRID/HPRD) [PMID 12694195]; EFNB1 (BioGRID) [PMID 34079125]; EFNB2 (BioGRID) [PMID 34079125]; EFR3A (BioGRID) [PMID 34079125]; EFR3B (BioGRID) [PMID 34079125]; EGFR (IntAct/DIP/BioGRID/HPRD) [PMID 9374534, 10781609, 12354760, 12388423, 15273741, 15657067 and 11 more]; EHBP1 (BioGRID) [PMID 34079125]; EHD1 (BioGRID) [PMID 34079125]; ELOVL5 (BioGRID) [PMID 34079125]; EMC1 (BioGRID) [PMID 27342126]; ENDOD1 (BioGRID) [PMID 33961781]; EPB41 (BioGRID) [PMID 34079125]; EPB41L1 (BioGRID) [PMID 34079125]; EPB41L2 (BioGRID) [PMID 34079125]; EPB41L3 (BioGRID) [PMID 34079125]; EPB41L5 (BioGRID) [PMID 34079125]; EPHA2 (BioGRID) [PMID 34079125]; EPHA4 (BioGRID) [PMID 34079125]; EPHA7 (BioGRID) [PMID 34079125]; EPHB2 (BioGRID) [PMID 34079125]; EPHB4 (BioGRID) [PMID 34079125]; ERBB2 (BioGRID/HPRD) [PMID 9685399, 34079125].
CAV1 interacts with ERBIN (BioGRID) [PMID 34079125]; ERGIC1 (BioGRID) [PMID 34079125]; ESD (IntAct/BioGRID) [PMID 31980649]; ESR1 (BioGRID/HPRD) [PMID 11563984, 19595769, 22230296]; ESR2 (BioGRID) [PMID 29509190]; ESYT1 (BioGRID) [PMID 34079125]; ESYT2 (BioGRID) [PMID 34079125]; ETFB (IntAct/BioGRID) [PMID 31980649]; EXOC3 (BioGRID) [PMID 34079125]; EXOC4 (BioGRID) [PMID 34079125]; F2R (IntAct/BioGRID) [PMID 17848177, 20826780]; FAF2 (IntAct/BioGRID) [PMID 26186194, 28514442, 33961781]; FAM131B (BioGRID) [PMID 34079125]; FAM135A (BioGRID) [PMID 34079125]; FAM171A1 (BioGRID) [PMID 34079125]; FAM171A2 (BioGRID) [PMID 34079125]; FAM171B (BioGRID) [PMID 34079125]; FAM219A (BioGRID) [PMID 34079125]; FAM83B (BioGRID) [PMID 34079125]; FANCD2 (BioGRID) [PMID 31180492]; FAP (BioGRID) [PMID 26209915]; FAS (IntAct/DIP/BioGRID) [PMID 20956295, 21382479]; FASN (BioGRID) [PMID 18635971]; FBXW7 (BioGRID) [PMID 36159747]; FERMT2 (BioGRID) [PMID 34079125].
CAV1 interacts with FGFR1OP2 (IntAct/BioGRID) [PMID 26496610]; FLI1 (BIND) [PMID 15735734]; FLNA (HPRD) [PMID 10637311]; FLOT1 (IntAct/BioGRID) [PMID 10212252, 22936677, 25204797, 34079125]; FLOT2 (IntAct/BioGRID/HPRD) [PMID 10212252, 34079125]; FLRT3 (BioGRID) [PMID 34079125]; FLVCR1 (BioGRID) [PMID 34079125]; FMN2 (BioGRID) [PMID 34079125]; FNDC4 (IntAct/BioGRID) [PMID 26186194, 28514442, 33961781]; FOXO1 (BioGRID) [PMID 36964488]; FRS2 (BioGRID) [PMID 34079125]; FYN (BioGRID/HPRD) [PMID 9252391, 12529448, 19432816]; G6PD (IntAct/BioGRID) [PMID 31980649]; GAB1 (IntAct/BioGRID) [PMID 31980649, 34079125]; GARRE1 (BioGRID) [PMID 29395067]; GBF1 (BioGRID) [PMID 34079125]; GCC1 (BioGRID) [PMID 34079125]; GCM1 (BIND) [PMID 15864327]; GIT1 (BioGRID) [PMID 31868085]; GJA1 (BioGRID/HPRD) [PMID 11980479, 34079125]; GJA3 (HPRD) [PMID 11980479]; GJB1 (BioGRID) [PMID 11980479]; GJB2 (BioGRID/HPRD) [PMID 11980479]; GJD3 (BioGRID) [PMID 34079125]; GLIPR2 (BioGRID) [PMID 11865038].
CAV1 interacts with GLP1R (BioGRID) [PMID 25044020]; GNAI2 (HPRD) [PMID 8621645]; GNAI3 (BioGRID) [PMID 34079125]; GOLGA2 (BioGRID) [PMID 34079125]; GOLGA3 (BioGRID) [PMID 34079125]; GOLGA5 (BioGRID) [PMID 34079125]; GOLGB1 (BioGRID) [PMID 34079125]; GOLT1B (IntAct/BioGRID) [PMID 26496610]; GOPC (BioGRID) [PMID 34079125]; GORASP2 (BioGRID) [PMID 34079125]; GOSR1 (BioGRID) [PMID 34079125]; GP2 (HPRD) [PMID 11039464]; GPRIN1 (BioGRID) [PMID 34079125]; GPRIN3 (BioGRID) [PMID 34079125]; GRB10 (IntAct/DIP) [PMID 20808760]; GRB7 (HPRD) [PMID 11075810]; GRK1 (BioGRID/HPRD) [PMID 10085129]; GRK2 (BioGRID/HPRD) [PMID 10085129]; GRK5 (BioGRID/HPRD) [PMID 10085129]; GSK3A (BioGRID) [PMID 36779422]; GSK3B (BioGRID) [PMID 36779422]; HDAC6 (IntAct/BioGRID) [PMID 18356165]; HGS (BioGRID) [PMID 34079125]; HK1 (IntAct/BioGRID) [PMID 28514442, 33961781]; HLA-A (BioGRID) [PMID 34079125].
CAV1 interacts with HLA-C (BioGRID) [PMID 34079125]; HNF4A (BIND) [PMID 14988562]; HRAS (IntAct/HPRD) [PMID 8621645]; HSD3B7 (BioGRID) [PMID 34079125]; HSP90AA1 (BioGRID) [PMID 17502619]; HSPA1A (BioGRID) [PMID 32687490]; HSPA1B (BioGRID) [PMID 32687490]; HSPA5 (IntAct) [PMID 19632185]; HSPA7 (BioGRID) [PMID 32687490]; HSPB1 (IntAct/BioGRID) [PMID 31980649]; HTR1F (HPRD) [PMID 15190056]; HTR2C (IntAct/BioGRID) [PMID 28514442, 33961781]; ID1 (IntAct/BioGRID) [PMID 17855368]; IFNGR1 (BioGRID) [PMID 34079125]; IGF1R (BioGRID/HPRD) [PMID 18286479, 18632619]; IGF2R (BioGRID) [PMID 34079125]; IGFBP3 (HPRD) [PMID 14576164]; IGHA1 (IntAct) [PMID 17353931]; IGKC (IntAct) [PMID 17353931]; IGSF3 (BioGRID) [PMID 34079125]; ILK (BIND/HPRD) [PMID 15722199]; INSR (IntAct/BioGRID/HPRD) [PMID 10598578, 31217420]; IQGAP2 (BioGRID) [PMID 34079125]; IRAK1 (BioGRID) [PMID 16107720]; IRS1 (HPRD) [PMID 15003536].
CAV1 interacts with IRS4 (BioGRID) [PMID 34079125]; ISG15 (BioGRID) [PMID 33024031]; ITCH (BioGRID) [PMID 22275353]; ITGA1 (BioGRID) [PMID 34079125]; ITGA2 (BioGRID) [PMID 34079125]; ITGA5 (BioGRID) [PMID 34079125]; ITGA6 (BioGRID) [PMID 34079125]; ITGAV (BioGRID) [PMID 34079125]; ITGB1 (BioGRID) [PMID 34079125]; ITK (IntAct) [PMID 24349196]; ITM2B (BioGRID) [PMID 34079125]; ITPR3 (BioGRID) [PMID 19052258]; IVNS1ABP (IntAct/BioGRID) [PMID 31980649]; JAG1 (BioGRID) [PMID 34079125]; JAG2 (BioGRID) [PMID 34079125]; JPH1 (BioGRID) [PMID 34079125]; JPT1 (IntAct/BioGRID) [PMID 31980649]; JUN (BIND) [PMID 15546613]; JUP (BioGRID) [PMID 34079125]; KCNA3 (BioGRID) [PMID 18218624, 26931497, 34196606]; KCNA5 (BioGRID) [PMID 18218624, 26931497, 27075359]; KCNH2 (IntAct) [PMID 18923542]; KCNJ2 (IntAct) [PMID 32541000]; KCNK3 (IntAct) [PMID 36012204]; KCNMA1 (BioGRID) [PMID 15703204].
CAV1 interacts with KCNN3 (BioGRID) [PMID 22952906]; KDR (BioGRID/HPRD) [PMID 12529448, 23262137]; KEAP1 (BioGRID) [PMID 34079125]; KIAA1549 (BioGRID) [PMID 34079125]; KIDINS220 (BioGRID) [PMID 34079125]; KIF13B (BioGRID) [PMID 34079125]; KIF14 (BioGRID) [PMID 31586073]; KIF20A (BioGRID) [PMID 31586073]; KIRREL1 (BioGRID) [PMID 34079125]; KMT2A (BIND) [PMID 15960974]; KRAS (BioGRID) [PMID 34079125]; KRT18 (BioGRID) [PMID 34079125]; KRT8 (BioGRID) [PMID 20808760]; LAMP1 (IntAct/BioGRID) [PMID 29568061, 34079125]; LAMP2 (BioGRID) [PMID 34079125]; LAMP3 (BioGRID) [PMID 34079125]; LAMTOR1 (BioGRID) [PMID 34079125]; LATS1 (BioGRID) [PMID 24107629, 34079125]; LGALS9 (BioGRID) [PMID 31995728]; LIMA1 (IntAct/BioGRID) [PMID 26496610]; LLGL1 (BioGRID) [PMID 34079125]; LMAN1 (BioGRID) [PMID 34079125]; LMNA (BioGRID) [PMID 32344865]; LMTK2 (BioGRID) [PMID 34079125]; LNPEP (BioGRID) [PMID 34079125].
CAV1 interacts with LPAR4 (IntAct/BioGRID) [PMID 28514442, 33961781]; LPAR6 (IntAct/BioGRID) [PMID 26186194, 28514442, 33961781]; LPCAT1 (BioGRID) [PMID 34079125]; LRBA (BioGRID) [PMID 34079125]; LRP1 (HPRD) [PMID 14593097]; LRP6 (IntAct/BioGRID) [PMID 16890161, 28966723, 34079125]; LRP8 (BioGRID) [PMID 34079125]; LRRC1 (BioGRID) [PMID 34079125]; LSR (BioGRID) [PMID 34079125]; LYN (BioGRID) [PMID 34079125]; LZTS2 (BioGRID) [PMID 34079125]; MACF1 (BioGRID) [PMID 34079125]; MAGI1 (BioGRID) [PMID 34079125]; MALL (BioGRID/HPRD) [PMID 1294831, 11294831]; MAP1LC3A (BioGRID) [PMID 28734243]; MAP1LC3B (IntAct/DIP) [PMID 20956295]; MAP1LC3B2 (BioGRID) [PMID 33961781]; MAP4K3 (BioGRID) [PMID 34079125]; MAP4K4 (BioGRID) [PMID 34079125]; MAP4K5 (BioGRID) [PMID 34079125]; MAPK1 (BioGRID/HPRD) [PMID 10781609, 12388423]; MAPK3 (BioGRID/HPRD) [PMID 10781609, 12388423]; MARCKS (BioGRID) [PMID 34079125]; MARCKSL1 (BioGRID) [PMID 34079125]; MARK2 (BioGRID) [PMID 34079125].
CAV1 interacts with MARK3 (BioGRID) [PMID 34079125]; MARVELD2 (BioGRID) [PMID 34079125]; MB21D2 (BioGRID) [PMID 34079125]; MBOAT1 (IntAct/BioGRID) [PMID 26496610]; MCAM (BioGRID) [PMID 34079125]; MCL1 (IntAct/BioGRID) [PMID 22277751]; MET (BioGRID) [PMID 35114998]; MICAL3 (BioGRID) [PMID 34079125]; MICALL1 (BioGRID) [PMID 34079125]; MINK1 (IntAct/BioGRID) [PMID 32707033]; MIS18A (BioGRID) [PMID 33961781]; MLC1 (BioGRID) [PMID 19931615]; MLXIPL (BioGRID) [PMID 34461288]; MMGT1 (IntAct/BioGRID) [PMID 26496610, 27342126]; MMP14 (BioGRID/HPRD) [PMID 15466865]; MOB3C (BioGRID) [PMID 37536630]; MON2 (BioGRID) [PMID 34079125]; MOV10 (BioGRID) [PMID 22658674]; MPP7 (BioGRID) [PMID 34079125]; MPZL1 (BioGRID) [PMID 34079125]; MSN (BioGRID) [PMID 34079125]; MSRB2 (BioGRID) [PMID 33961781]; MTAP (IntAct/BioGRID) [PMID 31980649]; MTHFD1 (IntAct/BioGRID) [PMID 31980649]; MTMR1 (BioGRID) [PMID 34079125].
CAV1 interacts with MYC (BioGRID) [PMID 35013218]; MYO6 (BioGRID) [PMID 34079125]; MYRIP (IntAct/DIP) [PMID 19706440]; NBR1 (BioGRID) [PMID 34079125]; NCF1 (IntAct) [PMID 21659644]; NCOA7 (BioGRID) [PMID 34079125]; NDRG1 (BioGRID) [PMID 34079125]; NDUFAF2 (BioGRID) [PMID 34079125]; NECTIN2 (BioGRID) [PMID 34079125]; NEDD4 (BioGRID) [PMID 18286479]; NEDD8 (IntAct) [PMID 17353931]; NEO1 (BioGRID) [PMID 34079125]; NEU3 (BioGRID/HPRD) [PMID 12011038]; NF1 (BioGRID) [PMID 16405917]; NF2 (BioGRID) [PMID 34079125]; NGFR (BioGRID/HPRD) [PMID 9867838]; NHSL3 (BioGRID) [PMID 34079125]; NIBAN2 (BioGRID) [PMID 34079125]; NISCH (BioGRID) [PMID 34079125]; NKD2 (BioGRID) [PMID 20177058]; NOS2 (BioGRID/HPRD) [PMID 11114180]; NOS3 (IntAct/DIP/BioGRID/HPRD) [PMID 8910295, 11425855, 12852865, 17502619]; NOTCH1 (BioGRID) [PMID 34079125]; NOTCH2 (BioGRID) [PMID 34079125]; NPC1 (IntAct) [PMID 25285302].
CAV1 interacts with NPEPPS (IntAct/BioGRID) [PMID 31980649]; NQO1 (IntAct/BioGRID) [PMID 31980649]; NR3C1 (IntAct) [PMID 23339905]; NR3C2 (BioGRID) [PMID 28734243]; NTRK1 (BioGRID/HPRD) [PMID 9867838]; NUMB (BioGRID) [PMID 34079125]; NUMBL (BioGRID) [PMID 34079125]; NUPR1 (BioGRID) [PMID 32780723]; NXF1 (BioGRID) [PMID 22658674]; OCIAD1 (BioGRID) [PMID 32877691]; OCLN (BioGRID) [PMID 34079125]; OLA1 (BioGRID) [PMID 34079125]; P2RY10 (BioGRID) [PMID 33961781]; P2RY12 (IntAct/BioGRID) [PMID 26186194, 28514442, 33961781]; PACSIN2 (BioGRID) [PMID 34079125]; PAG1 (BioGRID) [PMID 34079125]; PAK1 (IntAct) [PMID 24625804]; PAK4 (BioGRID) [PMID 34079125]; PALM (BioGRID) [PMID 34079125]; PALM2AKAP2 (BioGRID) [PMID 34079125]; PANX1 (BioGRID) [PMID 34079125]; PARD3 (BioGRID) [PMID 34079125]; PCDH7 (BioGRID) [PMID 34079125]; PCED1A (IntAct) [PMID 17353931]; PDE2A (BioGRID) [PMID 33087821].
CAV1 interacts with PDE3A (BioGRID) [PMID 33961781]; PDGFRA (BioGRID/HPRD) [PMID 10066366]; PDGFRB (BioGRID) [PMID 10066366]; PDIA3 (BioGRID) [PMID 22484374]; PDXDC1 (BioGRID) [PMID 34079125]; PEAK1 (BioGRID) [PMID 34079125]; PGD (BioGRID) [PMID 34079125]; PGK1 (BioGRID) [PMID 34079125]; PHACTR4 (BioGRID) [PMID 34079125]; PHB1 (IntAct/BioGRID) [PMID 31980649]; PHB2 (IntAct/BioGRID) [PMID 31980649]; PIK3CA (BioGRID) [PMID 33961781]; PIK3CB (BioGRID) [PMID 33961781]; PIK3R1 (BioGRID) [PMID 34079125]; PIK3R2 (BioGRID) [PMID 34079125]; PIP5K1A (BioGRID) [PMID 34079125]; PKHD1 (BioGRID) [PMID 34079125]; PKP2 (BioGRID) [PMID 34079125]; PKP4 (BioGRID) [PMID 34079125]; PLAA (BioGRID) [PMID 22484374]; PLCG1 (IntAct/DIP/BioGRID) [PMID 20808760]; PLD1 (HPRD) [PMID 10090765, 12429840]; PLD2 (BioGRID/HPRD) [PMID 10675563, 14675200]; PLD3 (BioGRID) [PMID 34079125]; PLEKHA1 (BioGRID) [PMID 34079125].
CAV1 interacts with PLEKHA5 (BioGRID) [PMID 34079125]; PLPP3 (BioGRID) [PMID 34079125]; POLR2A (BIND) [PMID 15899964]; POU3F3 (IntAct) [PMID 17353931]; PPARG (BioGRID) [PMID 12813462, 21690289]; PPFIA1 (BioGRID) [PMID 34079125]; PPFIBP1 (BioGRID) [PMID 34079125]; PPM1G (IntAct/BioGRID) [PMID 31980649]; PPP1CA (BIND/BioGRID) [PMID 14645548]; PPP1R9A (BioGRID) [PMID 34079125]; PPP2CA (BioGRID) [PMID 14645548, 17855368]; PPP2R1A (BioGRID) [PMID 14645548]; PPP2R1B (BioGRID) [PMID 14645548]; PRAF2 (BioGRID) [PMID 34079125]; PRKACA (BioGRID) [PMID 11546661]; PRKAR2A (IntAct/DIP) [PMID 19706440]; PRKCI (BioGRID) [PMID 34079125]; PRNP (HPRD) [PMID 10988071]; PROCR (IntAct/BioGRID) [PMID 20826780]; PRPS1 (IntAct/BioGRID) [PMID 31980649]; PRPS2 (IntAct/BioGRID) [PMID 31980649]; PRPSAP1 (IntAct/BioGRID) [PMID 31980649]; PRPSAP2 (IntAct/BioGRID) [PMID 31980649]; PSD3 (BioGRID) [PMID 34079125]; PSMD12 (BioGRID) [PMID 34079125].
CAV1 interacts with PSMD14 (BioGRID) [PMID 30745168]; PTCH1 (BioGRID) [PMID 11278759]; PTEN (BIND/IntAct/BioGRID/HPRD) [PMID 12176037]; PTGIS (BioGRID) [PMID 11339822]; PTGS1 (BioGRID) [PMID 15230350]; PTGS2 (DIP/BioGRID/HPRD) [PMID 11432874, 19960513, 24089527]; PTPA (BioGRID) [PMID 14645548]; PTPN1 (BIND/IntAct/BioGRID/HPRD) [PMID 12176037, 16388599]; PTPN11 (BIND/IntAct/BioGRID/HPRD) [PMID 12176037, 24632723, 25672415]; PTPN13 (BioGRID) [PMID 34079125]; PTPN14 (BioGRID) [PMID 34079125]; PTPN23 (BioGRID) [PMID 34079125]; PTPN6 (BIND/IntAct/BioGRID/HPRD) [PMID 12176037]; PTPRF (BIND/IntAct/BioGRID/HPRD) [PMID 12176037, 34079125]; PTPRG (BioGRID) [PMID 34079125]; PTRH2 (BioGRID) [PMID 34079125]; RAB11A (BioGRID) [PMID 34079125, 37232246]; RAB11FIP1 (BioGRID) [PMID 34079125]; RAB11FIP5 (BioGRID) [PMID 34079125]; RAB23 (BioGRID) [PMID 34079125]; RAB27B (IntAct/DIP) [PMID 19706440]; RAB2A (IntAct/BioGRID) [PMID 26496610, 34079125]; RAB35 (BioGRID) [PMID 34079125]; RAB3B (BioGRID) [PMID 34079125]; RAB4A (BioGRID) [PMID 34079125].
CAV1 interacts with RAB5A (BioGRID) [PMID 34079125]; RAB5C (IntAct/BioGRID) [PMID 26496610, 34079125]; RAB7A (IntAct/BioGRID) [PMID 26496610, 34079125, 34432599]; RAB9A (BioGRID) [PMID 34079125]; RABGEF1 (BioGRID) [PMID 33961781]; RABL3 (BioGRID) [PMID 33961781]; RAC1 (IntAct/BioGRID/HPRD) [PMID 15976327, 20460433, 22614015, 24625804, 27250250, 31871319]; RAC2 (BioGRID) [PMID 31871319]; RAC3 (BioGRID) [PMID 31871319]; RAD18 (BioGRID) [PMID 27377895]; RADIL (IntAct) [PMID 17353931]; RAI14 (BioGRID) [PMID 34079125]; RALGAPA1 (BioGRID) [PMID 34079125]; RAPGEF6 (BioGRID) [PMID 34079125]; RASA1 (IntAct/DIP) [PMID 15504032, 20808760]; RASAL2 (BioGRID) [PMID 34079125]; RBL2 (BIND) [PMID 15525513]; RCVRN (BioGRID/HPRD) [PMID 12507501]; REEP4 (BioGRID) [PMID 33961781]; RELL1 (BioGRID) [PMID 34079125]; RHOA (BIND/BioGRID/HPRD) [PMID 9647788, 18434385, 20460433, 31871319]; RHOB (BioGRID) [PMID 31871319, 34079125]; RHOC (BioGRID) [PMID 20460433, 31871319]; RHOD (BioGRID) [PMID 31871319]; RHOF (BioGRID) [PMID 31871319].
CAV1 interacts with RHOG (BioGRID) [PMID 31871319]; RHOH (BioGRID) [PMID 31871319]; RHOJ (BioGRID) [PMID 31871319]; RHOQ (BioGRID) [PMID 31871319]; RHOU (BioGRID) [PMID 31871319]; RHOV (BioGRID) [PMID 31871319]; RIC1 (BioGRID) [PMID 34079125]; RICTOR (BioGRID) [PMID 34079125]; RND1 (BioGRID) [PMID 31871319]; RND2 (BioGRID) [PMID 31871319]; RND3 (BioGRID) [PMID 31871319]; RNF4 (BioGRID) [PMID 29180619]; ROBO1 (BioGRID) [PMID 34079125]; ROBO2 (BioGRID) [PMID 34079125]; ROR1 (BioGRID) [PMID 34079125]; ROR2 (BioGRID) [PMID 34079125]; RPA1 (BioGRID) [PMID 24332808]; RPA2 (BioGRID) [PMID 24332808]; RPA3 (BioGRID) [PMID 24332808]; RPS27A (BioGRID) [PMID 34079125]; RPS6KA2 (BioGRID) [PMID 31678930]; RPS6KC1 (BioGRID) [PMID 34079125]; RRP12 (BioGRID) [PMID 34079125]; RUFY1 (BioGRID) [PMID 34079125]; S1PR1 (BioGRID/HPRD) [PMID 10921915].
CAV1 interacts with SAR1A (BioGRID) [PMID 35844135]; SAR1B (BioGRID) [PMID 35844135]; SARS1 (IntAct/BioGRID) [PMID 31980649]; SCAMP1 (BioGRID) [PMID 34079125]; SCARB1 (IntAct/BioGRID) [PMID 14570588, 34079125]; SCFD1 (BioGRID) [PMID 34079125]; SCP2 (IntAct/BioGRID/HPRD) [PMID 15182174]; SCRIB (BioGRID) [PMID 34079125]; SCYL3 (BioGRID) [PMID 34079125]; SEC23IP (BioGRID) [PMID 34079125]; SEC24A (BioGRID) [PMID 34079125]; SEC24B (BioGRID) [PMID 34079125]; SEC31A (BioGRID) [PMID 34079125]; SELENOS (BioGRID) [PMID 24089527]; SEMA6A (BioGRID) [PMID 34079125]; SEPTIN9 (BioGRID) [PMID 30975701]; SERPINH1 (IntAct/BioGRID) [PMID 31980649]; SH2D3C (IntAct/DIP) [PMID 20808760]; SH3BP4 (BioGRID) [PMID 34079125]; SH3RF1 (BioGRID) [PMID 34079125]; SHB (BioGRID) [PMID 34079125]; SIM2 (BIND) [PMID 11782478]; SLC12A2 (BioGRID) [PMID 34079125]; SLC12A6 (BioGRID) [PMID 34079125]; SLC12A7 (BioGRID) [PMID 34079125].
CAV1 interacts with SLC19A1 (BioGRID) [PMID 33961781, 34079125]; SLC1A3 (BioGRID) [PMID 34079125]; SLC1A5 (BioGRID) [PMID 34079125]; SLC22A4 (BioGRID) [PMID 33961781]; SLC22A9 (IntAct/BioGRID) [PMID 28514442, 33961781]; SLC25A1 (IntAct/BioGRID) [PMID 31980649]; SLC25A51 (BioGRID) [PMID 32877691]; SLC29A1 (BioGRID) [PMID 34079125]; SLC30A1 (BioGRID) [PMID 34079125]; SLC30A6 (BioGRID) [PMID 34079125]; SLC31A2 (BioGRID) [PMID 33961781]; SLC37A3 (IntAct/BioGRID) [PMID 28514442, 33961781]; SLC38A1 (BioGRID) [PMID 34079125]; SLC38A2 (BioGRID) [PMID 34079125]; SLC39A10 (BioGRID) [PMID 34079125]; SLC39A14 (BioGRID) [PMID 34079125]; SLC39A6 (BioGRID) [PMID 34079125]; SLC3A2 (BioGRID) [PMID 34079125]; SLC4A2 (BioGRID) [PMID 34079125]; SLC4A7 (BioGRID) [PMID 34079125]; SLC5A3 (BioGRID) [PMID 34079125]; SLC5A6 (BioGRID) [PMID 33961781]; SLC5A8 (IntAct/BioGRID) [PMID 28514442, 33961781]; SLC6A15 (IntAct/BioGRID) [PMID 28514442, 33961781, 34079125]; SLC6A8 (BioGRID) [PMID 34079125].
CAV1 interacts with SLC7A11 (BioGRID) [PMID 34079125]; SLC7A2 (BioGRID) [PMID 34079125]; SLC7A5 (BioGRID) [PMID 34079125]; SMAD2 (BioGRID) [PMID 11102446]; SMAD4 (IntAct) [PMID 24211445]; SMCR8 (BioGRID) [PMID 34079125]; SMPD3 (IntAct/BioGRID) [PMID 28514442, 33961781]; SMPDL3B (IntAct) [PMID 31217420]; SNAP23 (BioGRID) [PMID 34079125]; SNAP29 (BioGRID) [PMID 34079125]; SNAP47 (BioGRID) [PMID 34079125]; SNCA (BioGRID) [PMID 21693152]; SNX29 (BioGRID) [PMID 34079125]; SNX3 (BioGRID) [PMID 34079125]; SORD (IntAct/BioGRID) [PMID 31980649]; SOS1 (HPRD) [PMID 15976327]; SPECC1 (BioGRID) [PMID 34079125]; SPRY4 (BioGRID) [PMID 34079125]; SPTAN1 (BioGRID) [PMID 34079125]; SPTBN1 (BioGRID) [PMID 34079125]; SPTBN2 (BioGRID) [PMID 34079125]; SQSTM1 (BioGRID) [PMID 23333919, 28734243, 34079125]; SRC (IntAct/BioGRID/HPRD) [PMID 8621645, 8910575, 11039464, 19625610, 29720121]; STAM (BioGRID) [PMID 34079125]; STAM2 (BioGRID) [PMID 34079125].
CAV1 interacts with STEAP3 (BioGRID) [PMID 34079125]; STIM1 (IntAct/DIP) [PMID 19897728]; STK10 (BioGRID) [PMID 34079125]; STK38 (IntAct/BioGRID) [PMID 31980649]; STOM (BioGRID) [PMID 34079125]; STOML3 (HPRD) [PMID 12122055]; STRN (HPRD) [PMID 11707266]; STRN4 (HPRD) [PMID 11707266]; STX12 (BioGRID) [PMID 34079125]; STX3 (BioGRID) [PMID 34079125]; STX5 (BioGRID) [PMID 34079125]; STX6 (BioGRID) [PMID 34079125]; STX7 (BioGRID) [PMID 34079125]; SUMO2 (IntAct/BioGRID) [PMID 31980649]; SUMO3 (IntAct/BioGRID) [PMID 31980649]; SUN2 (BioGRID) [PMID 33961781]; SUZ12 (BIND) [PMID 15225548]; SWSAP1 (IntAct) [PMID 31665741]; TACR1 (IntAct/BioGRID) [PMID 28514442, 33961781]; TAF1 (BIND) [PMID 15899964]; TALDO1 (IntAct/BioGRID) [PMID 31980649, 34079125]; TARDBP (IntAct/BioGRID) [PMID 31980649]; TAS2R19 (BioGRID) [PMID 33961781]; TBC1D10B (BioGRID) [PMID 34079125]; TBC1D22B (BioGRID) [PMID 34079125].
CAV1 interacts with TBC1D8 (BioGRID) [PMID 34079125]; TBCA (IntAct/BioGRID) [PMID 31980649]; TEK (BioGRID) [PMID 28760776]; TEX101 (IntAct/BioGRID) [PMID 30097533]; TFRC (BioGRID) [PMID 14627714, 34079125]; TGFBR1 (BioGRID/HPRD) [PMID 11102446, 15661740, 30745168]; TGFBR2 (BioGRID) [PMID 30745168]; TGOLN2 (BioGRID) [PMID 35696571]; THRAP3 (IntAct/BioGRID) [PMID 31980649]; TIAM1 (BioGRID) [PMID 34079125]; TLR4 (BioGRID) [PMID 21715681]; TMED10 (IntAct) [PMID 20427317]; TMED2 (IntAct) [PMID 20427317]; TMEM169 (BioGRID) [PMID 33961781]; TMEM17 (IntAct/BioGRID) [PMID 26638075]; TMEM184A (IntAct/BioGRID) [PMID 28514442, 33961781]; TMEM216 (IntAct/BioGRID) [PMID 26638075]; TMEM51 (BioGRID) [PMID 34079125]; TMEM63B (IntAct/BioGRID) [PMID 26496610]; TMEM87A (BioGRID) [PMID 34079125]; TMF1 (BioGRID) [PMID 34079125]; TMSB10 (IntAct/BioGRID) [PMID 31980649]; TMSB4X (IntAct/BioGRID) [PMID 31980649]; TMT1A (BioGRID) [PMID 34079125]; TNF (BioGRID) [PMID 12753742].
CAV1 interacts with TNFRSF10B (BioGRID) [PMID 19432816]; TNFRSF1A (BioGRID) [PMID 11112773, 12753742]; TNFRSF1B (BioGRID/HPRD) [PMID 11112773]; TNIK (BioGRID) [PMID 34079125]; TNKS1BP1 (BioGRID) [PMID 34079125]; TNS2 (BioGRID) [PMID 16951145]; TOLLIP (BioGRID) [PMID 16107720]; TOM1L1 (BioGRID) [PMID 33961781]; TOM1L2 (BioGRID) [PMID 34079125]; TPT1 (IntAct/BioGRID) [PMID 31980649]; TRADD (BioGRID) [PMID 11112773]; TRAF2 (IntAct/BioGRID/HPRD) [PMID 11112773, 11805080, 32041822]; TRAF4 (BioGRID) [PMID 35895752]; TRAF6 (HPRD) [PMID 14665433]; TRIM33 (BioGRID) [PMID 31753913]; TRIM37 (BioGRID) [PMID 33194618]; TRIM67 (BioGRID) [PMID 36215168]; TRIO (BioGRID) [PMID 34079125]; TRIP11 (BioGRID) [PMID 34079125]; TRPC1 (IntAct/DIP/BioGRID/HPRD) [PMID 10980191, 12732636, 19052258, 19897728]; TSC2 (BioGRID) [PMID 12147258]; TSPAN12 (IntAct) [PMID 19587294]; TTLL12 (BioGRID) [PMID 34079125]; TULP3 (BioGRID) [PMID 34079125]; TXNDC12 (IntAct/BioGRID) [PMID 31980649].
CAV1 interacts with TXNRD1 (IntAct) [PMID 19820694]; UBA2 (BioGRID) [PMID 34079125]; UBA52 (BioGRID) [PMID 34079125]; UBB (BioGRID) [PMID 34079125]; UBC (IntAct/BioGRID) [PMID 26496610, 28734243, 34079125]; UBE2M (IntAct) [PMID 17353931]; UBE2N (IntAct/BioGRID) [PMID 31980649]; UBE2NL (IntAct/BioGRID) [PMID 31980649]; UBE2O (BioGRID) [PMID 36443833]; UBXN6 (BioGRID) [PMID 23335559]; UBXN7 (BioGRID) [PMID 33961781]; UFD1 (BioGRID) [PMID 24089527]; UNC5B (BioGRID) [PMID 34079125]; UNC5C (BioGRID) [PMID 34079125]; USO1 (BioGRID) [PMID 34079125]; USP31 (BioGRID) [PMID 34079125]; USP5 (IntAct/BioGRID) [PMID 31980649]; USP6NL (BioGRID) [PMID 34079125]; USP7 (BioGRID) [PMID 35895752]; UTRN (BioGRID) [PMID 34079125]; VAMP2 (BioGRID) [PMID 34079125]; VAMP3 (BioGRID) [PMID 34079125]; VAMP4 (BioGRID) [PMID 34079125]; VAMP8 (BioGRID) [PMID 34079125]; VANGL1 (BioGRID) [PMID 34079125].
CAV1 interacts with VANGL2 (BioGRID) [PMID 34079125]; VAPA (IntAct/BioGRID) [PMID 26496610]; VAV2 (IntAct/DIP/BioGRID) [PMID 20808760]; VCL (IntAct/BioGRID) [PMID 31980649]; VCP (IntAct/BioGRID) [PMID 23335559, 24089527, 29599191, 31980649, 35562734]; VDAC1 (IntAct/BioGRID) [PMID 19595769, 31980649]; VDAC2 (IntAct/BioGRID) [PMID 31980649]; VIRMA (BioGRID) [PMID 29507755]; VPS13B (BioGRID) [PMID 34079125]; VPS45 (BioGRID) [PMID 34079125]; VTI1B (BioGRID) [PMID 34079125]; WDR6 (BioGRID) [PMID 34079125]; WWOX (BioGRID) [PMID 34079125]; WWP2 (BioGRID) [PMID 31048545]; YES1 (BioGRID/HPRD) [PMID 11039464, 34079125]; YIPF3 (IntAct/BioGRID) [PMID 28514442, 33961781]; YIPF5 (IntAct/BioGRID) [PMID 26496610]; YKT6 (BioGRID) [PMID 34079125]; ZC3HAV1 (BioGRID) [PMID 34079125]; ZDHHC20 (BioGRID) [PMID 34079125]; ZDHHC5 (BioGRID) [PMID 34079125]; ZDHHC8 (BioGRID) [PMID 34079125]; ZFPL1 (BioGRID) [PMID 34079125]; ZFYVE16 (BioGRID) [PMID 34079125]; ZFYVE9 (BioGRID) [PMID 34079125].
CAV1 interacts with ZNRF1 (BioGRID) [PMID 35895752].
CAV1 is in a complex with DAG1 (CORUM) [PMID 17127434]; ESR1 (CORUM) [PMID 19595769]; GNA11 (CORUM) [PMID 10766822]; ITPR3 (CORUM) [PMID 10766822]; NOS3 (CORUM) [PMID 11425855, 16807357, 17127434]; NOSTRIN (CORUM) [PMID 16807357]; SGCE (CORUM) [PMID 17127434]; TRPC1 (CORUM) [PMID 10766822]; UTRN (CORUM) [PMID 17127434]; VDAC1 (CORUM) [PMID 19595769].